regulation of phosphate transport
Macaca mulatta, Gene Ontology annotations

Any process that modulates the frequency, rate or extent of phosphate transport. Phosphate transport is the directed movement of phosphate into, out of or within a cell, or between cells, by means of some agent such as a transporter or pore.

Identifier: GO:0010966
Parent terms: is a regulation of transport
Regulates: regulates phosphate ion transport
Child terms with annotated genes: regulation of sodium-dependent phosphate transport (1); regulation of phosphate transmembrane transport (1)
Aspect: biological process
Evidence codes: IEA electronic annotation

Genes annotated directly (1):
- FGF23 (fibroblast growth factor 23): involved in, IEA

Further genes annotated to more specific terms (2):
- CLDN3 (claudin 3)
- SFRP4 (secreted frizzled related protein 4)
